Organism: Homo sapiens
Source: Harmonizome dataset GeneRIF Biological Term Annotations
Set type: biological term
Association: gene-biological term associations from literature-supported statements describing functions of genes
Measurement: association by literature curation

Genes (47):
- ADIPOQ (adiponectin, C1Q and collagen domain containing)
- BDNF (brain derived neurotrophic factor)
- CD177 (CD177 molecule)
- COMT (catechol-O-methyltransferase)
- CRH (corticotropin releasing hormone)
- CRP (C-reactive protein)
- CST3 (cystatin C)
- CTLA4 (cytotoxic T-lymphocyte associated protein 4)
- CTSD (cathepsin D)
- DEFA3 (defensin alpha 3)
- FGF23 (fibroblast growth factor 23)
- FLT1 (fms related receptor tyrosine kinase 1)
- FMO1 (flavin containing dimethylaniline monoxygenase 1)
- GHRL (ghrelin and obestatin prepropeptide)
- HMCN1 (hemicentin 1)
- HMOX1 (heme oxygenase 1)
- HP1BP3 (heterochromatin protein 1 binding protein 3)
- HTR1A (5-hydroxytryptamine receptor 1A)
- IFNG (interferon gamma)
- IGF2 (insulin like growth factor 2)
- IGFBP1 (insulin like growth factor binding protein 1)
- IGHE (immunoglobulin heavy constant epsilon)
- IL6 (interleukin 6)
- LEP (leptin)
- MAOA (monoamine oxidase A)
- MIR146A (microRNA 146a)
- MIR212 (microRNA 212)
- MTHFR (methylenetetrahydrofolate reductase)
- NGF (nerve growth factor)
- OTC (ornithine transcarbamylase)
- OXT (oxytocin/neurophysin I prepropeptide)
- PER3 (period circadian regulator 3)
- PGF (placental growth factor)
- PRL (prolactin)
- PROC (protein C, inactivator of coagulation factors Va and VIIIa)
- PROS1 (protein S)
- PROZ (protein Z, vitamin K dependent plasma glycoprotein)
- PTGS2 (prostaglandin-endoperoxide synthase 2)
- ROCK1 (Rho associated coiled-coil containing protein kinase 1)
- SLC6A4 (solute carrier family 6 member 4)
- STAT3 (signal transducer and activator of transcription 3)
- TPH1 (tryptophan hydroxylase 1)
- TPO (thyroid peroxidase)
- TSLP (thymic stromal lymphopoietin)
- TTC9B (tetratricopeptide repeat domain 9B)
- VDR (vitamin D receptor)
- VEGFA (vascular endothelial growth factor A)

Set: postpartum
